Organism: Homo sapiens
Source: CellMarker 2.0
Tissue: Hippocampus
Condition: normal

Marker genes (14):
- SULF2 (sulfatase 2): experiment (PMID 31942070)
- SLC17A: experiment (PMID 31942070)
- PROX1 (prospero homeobox 1): experiment (PMID 31942070)
- NRIP3 (nuclear receptor interacting protein 3): experiment (PMID 31942070)
- NEUROD6 (neuronal differentiation 6): experiment (PMID 31942070)
- SCGN (secretagogin, EF-hand calcium binding protein): experiment (PMID 31942070)
- SEMA5A (semaphorin 5A): experiment (PMID 31942070)
- MEIS2 (Meis homeobox 2): experiment (PMID 31942070)
- DPF3 (double PHD fingers 3): experiment (PMID 31942070)
- MPPED1 (metallophosphoesterase domain containing 1): experiment (PMID 31942070)
- NEUROD1 (neuronal differentiation 1): experiment (PMID 31942070)
- NEUROD2 (neuronal differentiation 2): experiment (PMID 31942070)
- MGAT4C (MGAT4 family member C): experiment (PMID 31942070)
- PID1 (phosphotyrosine interaction domain containing 1): experiment (PMID 31942070)

Cell type: Excitatory neuron, Hippocampus
Cell Ontology: CL:0008030
Papers: Decoding the development of the human hippocampus. Nature 2020 (PMID 31942070)
